Organism: Homo sapiens
Source: Enrichr library Rare Diseases AutoRIF ARCHS4 Predictions
Set type: genes associated with a disease
Resource: https://amp.pharm.mssm.edu/geneshot/

Genes (200):
ITGA3, KRT5, KIRREL1, SLC4A2, SLC12A4, ANXA8L1, ERF, ITGA2, GALNT2, ADGRF4, TPD52L2, ITGB5, SNX33, AHNAK2, FSTL3, TJP2, GJB3, FOSL2, BCL9L, ANXA8, SMTN, GPR87, PXN, EPS8L2, MOGS,
TMEM63B, ITGB1, CYFIP1, PLXNA1, CLTB, BNC1, RRAS, OSMR, CHPF2, FLNA, EHD4, KIF1C, GPR107, MYH9, LAMA3, COL17A1, GNG12, TNS4, EHD2, ANO6, HDLBP, PKP3, COL7A1, TBC1D2, KLK5,
PIEZO1, CAST, MGAT4B, NECTIN1, IRF6, SLK, MMP14, FERMT1, SERPINB5, CTNNA1, PPARD, CLDN1, MINK1, PVR, CNOT12, IL20RB, TINAGL1, LIMA1, S100A14, SHC1, ITGB4, TUBB6, PLEC, SEMA3F, PNLIPRP3,
PTPRK, CTNND1, FAT2, EPHA2, HR, SDF4, SLC39A7, LAMC1, PLCB3, TRIM29, LRRC59, MAP3K6, ITGB6, PXDC1, CAV1, CAPN2, MYOF, ACTN4, S100A16, SACK1H, MYO1E, BCAR1, CRIM1, F3, IFFO2,
NIBAN2, ACTN1, SERINC2, TPM4, FLNB, CEP170B, GPC1, TNFRSF21, ITPR3, CD151, LAMB2, CERS3, LAD1, LAMB3, KLF5, JUP, PKP1, FLII, LAMC2, SHB, LRP5, ADAM9, RHOC, APLP2, BCAR3,
MYO1B, LDLR, SFN, SEC61A1, KCTD11, MMP10, EIF4G1, GJB5, GJB2, SURF4, ALS2CL, CDH3, SH3PXD2A, LRP10, C22orf23, ZDHHC5, RPS6KA4, RAB11FIP5, FN1, ADAM15, P4HB, CPA4, KRT6B, GIPC1, BMP1,
GANAB, CD109, SPSB1, KRT75, CDC42BPB, TNFRSF12A, DSG3, SDC1, KRT14, LASP1, CLCA2, PTHLH, SACK1G, LMNA, PLXNB2, CLIC4, CDC42EP1, PERP, IGFL3, DSC3, NDST1, LAMP1, C1orf116, NFE2L1, WDR1,
RRBP1, KRT6A, ITGA6, NT5E, TMBIM1, ITPKC, ANKRD52, AJUBA, MYO1C, EXT2, TP63, DSP, FGFBP1, MICALL1, CAPNS1, KRT17, SDC4, ATRN, GJB4, LAMB1, CAPN1, FZD6, PKM, INF2, TGFBR2

Gene list: Kindler syndrome
